Phenotype: Bacteremia
Species: Homo sapiens
Database: Human Phenotype Ontology gene annotations
Description: Presence of viable bacteria in the blood.
Identifier: HP:0031864
Synonyms: Bacteria in blood culture; Bacteria in blood cultures
Parent terms: is a Bloodstream infectious agent

Genes with this phenotype in their diseases (6):
- DCLRE1C (DNA cross-link repair 1C): Omenn syndrome (OMIM:603554, 1/1)
- RAG1 (recombination activating 1): Omenn syndrome (OMIM:603554, 1/1)
- ELANE (elastase, neutrophil expressed): Cyclic neutropenia (ORPHA:2686, very rare)
- RAG2 (recombination activating 2): Omenn syndrome (OMIM:603554, 1/1)
- ITPR3 (inositol 1,4,5-trisphosphate receptor type 3): immunodeficiency 133 (OMIM:621254, 1/1)
- IKBKG (inhibitor of nuclear factor kappa B kinase regulatory subunit gamma): ectodermal dysplasia and immunodeficiency 1 (OMIM:300291, 1/1)
